# Borderline personality disorder

Organism: Homo sapiens
Source: Enrichr library Jensen DISEASES
Set type: genes associated with a disease
Resource: http://diseases.jensenlab.org/

Genes (12):
FAM163A, NXF5, MFSD8, MIR1243, CST9L, OXT, DYNC2I1, RPH3AL, HSPBAP1, RNF170, SPSB2, GOLPH3
